Phenotype: Complete duplication of hallux phalanx
Species: Homo sapiens
Database: Human Phenotype Ontology gene annotations
Description: Complete duplication of one or more phalanx of big toe.
Identifier: HP:0010100
Synonyms: Complete duplication of big toe bones; Complete duplication of the phalanges of the hallux
Parent terms: is a Duplication of phalanx of hallux

Genes with this phenotype in their diseases (1):
- NEK1 (NIMA related kinase 1): Orofaciodigital syndrome type 2 (ORPHA:2751, frequent)
